septin ring
Schizosaccharomyces pombe, Gene Ontology annotations

A tight ring-shaped structure that forms in the division plane at the site of cytokinesis; composed of members of the conserved family of filament-forming proteins called septins as well as septin-associated proteins. This type of septin structure is observed at the bud neck of budding fungal cells, at the site of cell division in animal cells, at the junction between the mother cell and a pseudohyphal projection, and also within hyphae of filamentous fungi at sites where a septum will form.

Identifier: GO:0005940
Parent terms: is a septin cytoskeleton; part of cytoskeleton; part of cell cortex
Child terms with annotated genes: prospore septin ring (4); mating projection septin ring (4); medial cortex septin ring (9)
Aspect: cellular component
Evidence codes: IBA biological aspect of ancestor; IDA direct assay; IEA electronic annotation

Genes annotated directly (4):
- spn1 (septin Spn1): is active in, IBA
- spn4 (septin Spn4): is active in, IDA PMID:16325501; IBA | located in, IEA
- pmt3 (small ubiquitin-like modifier pmt3): is active in, IBA
- spn3 (mitotic septin Spn3): is active in, IBA

Genes annotated directly: is active in, IBA | located in, IEA (4):
spn6, spn5, spn7, spn2

Further genes annotated to more specific terms (5):
for3, gef3, knk1, mid2, myo2
